NONHSAG045160
Homo sapiens, miEAA, NPInter mature

microRNAs (13):
- hsa-miR-145-3p
- hsa-miR-155-3p
- hsa-miR-199a-5p
- hsa-miR-199b-5p
- hsa-miR-204-3p
- hsa-miR-211-3p
- hsa-miR-29a-5p
- hsa-miR-374a-3p
- hsa-miR-374b-3p
- hsa-miR-493-5p
- hsa-miR-5195-3p
- hsa-miR-542-3p
- hsa-miR-9-5p
